P-CRESOL
Homo sapiens, DSigDB

Evidence: PubChem bioassay activity

Targets (1):
- ESR1 (estrogen receptor 1): Potency 26.6032 uM
